# Buruli ulcer disease

Organism: Saccharomyces cerevisiae S288C
Source: Alliance of Genome Resources disease annotations
Evidence codes: IEA electronic annotation

A primary bacterial infectious disease that results in infection located in skin or located in subcutaneous tissue, has material basis in Mycobacterium ulcerans, which could be transmitted by insects. The bacterium produces a toxin, named mycolactone, which causes subcutaneous fat necrosis and inhibits an immune response. The infection has symptom nodule, which is a painless, mobile swelling in the skin.

Associated genes (3):
- SMF3 (putative divalent metal ion transporter SMF3): implicated via orthology, IEA based on SLC11A1 (Hsa)
- SMF2 (divalent metal ion transporter SMF2): implicated via orthology, IEA based on SLC11A1 (Hsa)
- SMF1 (divalent metal ion transporter SMF1): implicated via orthology, IEA based on SLC11A1 (Hsa)

Identifier: DOID:0050456
Synonyms: Bairnsdale ulcer; Buruli ulcer; Buruli ulcer diseases; BURULI ULCER, SUSCEPTIBILITY TO; Daintree ulcer; Mossman ulcer
Parent terms: is a primary bacterial infectious disease; is a chronic ulcer of skin; is a Nontuberculous Mycobacterium Infections
